GO term: negative regulation of osteoblast proliferation
Species: Canis lupus familiaris
Database: Gene Ontology annotations
Description: Any process that stops, prevents or reduces the rate or extent of osteoblast proliferation.
Identifier: GO:0033689
Synonyms: down regulation of osteoblast proliferation; down-regulation of osteoblast proliferation; downregulation of osteoblast proliferation
Parent terms: is a negative regulation of cell population proliferation; is a regulation of osteoblast proliferation
Regulates: negatively regulates osteoblast proliferation
Aspect: biological process
Evidence codes: IEA electronic annotation

Genes annotated directly: involved in, IEA (5):
ATRAID GREM1 MN1 PLXNB1 SFRP1
